Organism: Homo sapiens
Source: Gene Ontology annotations
Aspect: biological process
Evidence codes: IDA direct assay; IEA electronic annotation

Genes annotated directly (2):
- HSPA9 (heat shock protein family A (Hsp70) member 9): involved in, IEA
- IL17D (interleukin 17D): involved in, IDA (occurs in mononuclear cell of bone marrow) PMID:12097364

Further genes annotated to more specific terms (112):
ADIPOQ, ANXA1, APCS, ASCL2, BMP4, C1QC, CALCA, CARTPT, CBFB, CCL3, CD69, CDK6, CDKN2A, CEACAM1, CLEC12A, CR1, CTLA4, DUSP18, ERFE, FBN1, FBXW7, FCGR2B, FOXJ1, FOXP3, FSTL3,
GLI3, GPR137, GPR137B, GPR55, HLA-G, HMGB1, HOXA7, ID2, IFNA2, IFNB1, IFNL1, IHH, IL2, IL4, INHA, INHBA, INPP5D, IRF1, JAK3, KISS1, KISS1R, LAG3, LGALS1, LILRB1, LILRB3,
LILRB4, LOXL3, LRRC17, LTF, MAFB, MDK, MIR125B1, MIR21, MIR221, MIR222, MIR30B, MIR486-1, MYC, PRDM16, PSMA1, PSMA2, PSMA3, PSMA4, PSMA5, PSMA6, PSMA7, PSMB1, PSMB10, PSMB2, PSMB3,
PSMB4, PSMB8, PSMB9, PTPN2, QKI, RAG2, RARA, RC3H1, RC3H2, RUNX1, RUNX3, SFRP1, SLC4A2, SMAD7, SOCS1, SOCS5, STAC2, STAT5A, TAOK3, TBX21, TCTA, TLR3, TLR4, TMEM131L, TMEM176A,
TMEM176B, TMEM178A, TNFAIP6, TNFSF18, TNFSF4, TRIB1, TSC22D1, ZBTB7B, ZC3H12A, ZC3H8, ZFPM1, ZNF675

GO term: negative regulation of hemopoiesis
Any process that stops, prevents or reduces the frequency, rate or extent of hemopoiesis.
Identifier: GO:1903707
Synonyms: down regulation of blood cell biosynthesis; down regulation of blood cell formation; down regulation of haemopoiesis; down regulation of hematopoiesis; down regulation of hemopoiesis; down-regulation of blood cell biosynthesis
Parent terms: is a negative regulation of immune system process; is a negative regulation of cell development; is a negative regulation of multicellular organismal process; is a regulation of hemopoiesis
Regulates: negatively regulates hemopoiesis
Child terms with annotated genes: negative regulation of hematopoietic stem cell proliferation (3); negative regulation of leukocyte differentiation (109)
